# PMC3055312__F1

Organism: Homo sapiens
Source: Harmonizome dataset PFOCR Pathway Figure Associations 2024
Set type: pathway
Association: protein-pathway associations extracted from figures in published literature
Measurement: association by literature curation

Signaling pathways regulating GSK3 and functions of GSK3 related to mood regulation (Pathway Figure Optical Character Recognition, )

Genes (7):
BDNF, CTNNB1, DISC1, LRP5, LRP6, PDK1, TF

Study: PMC3055312
Link: https://pfocr.wikipathways.org/figures/PMC3055312__F1.html
